ARID5B (AT-rich interaction domain 5B)
Homo sapiens, ChEA3 tissue library, liver

Content: genes co-expressed with the factor in samples of this tissue

Co-expressed genes (300):
PCDH18, EHD2, PAPPA, FRMD6, GLT8D2, ALDH1L2, SDC3, DDR2, COL5A2, C14orf132, FAP, TWSG1, LTBP2, SEPTIN11, TENM4, COL12A1, PYGO1, SOCS5, LPAR1, PALLD, KIRREL1, MAP1A, SIX1, PDE5A, COL1A1,
CTHRC1, SIX4, LTBP1, DSEL, EDIL3, TBX5, PXDN, RP11-579D7.8, COL6A1, LAYN, FZD6, DSE, CDH13, PCDHGB7, PAMR1, COL8A1, LRRC17, LOXL1, GPX8, CLIP3, GAS6, PCDHGA12, BDKRB2, CHN1, SVEP1,
C11orf87, GDF5, TRBV5-8, LRRN4CL, FZD2, MAMDC2, NRK, PCDHGA11, LAMA2, BNC2, FZD7, PIANP, SYNC, TBC1D19, SYT11, JCAD, F2RL2, GALNT5, COL16A1, MEX3B, ZSCAN23, PARVA, KCNK2, NID2, LOXL2,
GJC1, PPM1AP1, PLCB4, NALF1, PEA15, AC003002.6, ADGRA2, SMIM43, MAB21L1, FMN1, KITLG, CHRM2, AC026369.1, NTM, FSTL1, SVIL, SMAD3, AC069368.3, SEMA3C, PRSS12, GLI2, PDGFRL, PCNX2, ADGRB2, SPARC,
SYT14, TIMP2, CACNG7, PCDHGB3, CAMK1G, AC006987.4, SSH1, SHC3, CDC42SE1, RP11-210N13.1, NAV1, NXPE3, AFAP1, TMEM237, ADAM19, TRAM2, DCUN1D3, SNTB2, ADAMTS14, IFT57, FRG1KP, S1PR3, ABCC1, EFEMP2, ZNF70,
PKD2, TMTC1, CLEC11A, MFAP4, CLIC4, EMILIN1, TSHZ3, TPM2, TRHDE, GRIA4, RBPJ, MAML2, ARMCX2, DZIP1, ARMC9, FBN1, GDF11, NABP1, ANO4, CDH11, RP11-112L18.1, LRP1, ZNF106, FBXL17, TNC,
ZMAT3, NRP2, DNAI3, RP11-540D14.8, EPHB2, RUNX1, MYLK, SEMA3A, ZNF469, MEIS3, EYA1, CACNA1A, TAGLN, GPR85, GPATCH2, MTHFD2P1, PRSS35, CYBRD1, HRH1, ARL10, PPM1N, F2R, ADAMTS2, TMEM130, SPRED1,
LRRC49, TRERF1, RP11-404P21.8, CDKL1, FAIM2, ADAMTS12, NUDT11, TP53BP1, COL6A3, RAB23, UACA, TLE4, SCRG1, COL1A2, SERAC1, KHDC1, MMP2, TOX4, FOXD1, WDR41, RNASEH2B, ASAP1, PPIL6, TWIST1, SACS,
DCLRE1C, CORIN, SSC5D, SLFN5, LLNLF-187D8.1, FBN2, TENM3, RP11-93O17.2, RP11-1236K1.8, PRKCA, RP11-43P5.1, MOXD1, KLHL9, CNTNAP1, MRC2, HOXB5, CSF2RA, BMPR1A, ADAM9, TRIM72, ZNF66, MICAL2, EFR3B, POPDC1, SLC26A4,
MYOG, SLC39A10, DOCK1, BDKRB1, MYL9, BCDIN3D, COL11A1, HMGN1P14, RNF112, ADRB1, SLU7, ANGPT1, DNAJC18, KCNH1, FGF5, SCN9A, RBFOX2, MXRA7, CDKN1A, PCDHGC3, SGIP1, ZNF280B, FAM110D, MRPL9P1, TRO,
GCM1, DKK3, BDNF, MYOCD, SENP2, CELF5, MDGA1, ADNP, PLAG1, SKIC3, TCF12, CPT1C, CD3G, LSAMP, UST, RGMB, LMO3, AC006987.6, MAGED4, RP11-317B17.4, CTD-2062F14.2, GPR161, RP1-290F12.3, RP5-928E24.4, ACTG2,
LRRC37A, AXL, ATP6V0CP3, SYDE1, PCDHB1, GXYLT2, CPEB1, PCDHGA4, RPGRIP1, DNAJB5P1, MB21D2, SH3RF3, TWIST2, TMEM263, FMN2, CLMP, CACNA2D1, FKBP14, CBLIF, GJA3, RP5-994D16.11, ZNF284, NIPAL3, FAM131B, UCHL1
